Organism: Homo sapiens
Source: DisGeNET, curated associations
Class: Pathologic Function

Associated genes (6):
- TEK (TEK receptor tyrosine kinase): score 0.32; CTD; 1 papers
- VEGFA (vascular endothelial growth factor A): score 0.32; CTD; 2 papers
- BMI1 (BMI1 proto-oncogene, polycomb ring finger): score 0.30; CTD; 1 papers
- CLU (clusterin): score 0.30; CTD; 1 papers
- KDR (kinase insert domain receptor): score 0.30; CTD; 1 papers
- TNFSF10 (TNF superfamily member 10): score 0.30; CTD; 2 papers

Disease: Pathologic Neovascularization
UMLS: C0027686
